Organism: Mus musculus
Source: miEAA, MNDR mature

microRNAs (1):
- mmu-miR-140-5p

microRNA set: pleuropulmonary blastoma
